# PD182118

Organism: Homo sapiens
Source: Probes & Drugs

Targets (4):
- ESR1 (estrogen receptor 1): biochemical pActivity 6.67
- ESRRA (estrogen related receptor alpha): biochemical pActivity 8.34
- ESRRB (estrogen related receptor beta): biochemical pActivity 6.67
- ESR2 (estrogen receptor 2): biochemical pActivity 8.34
